GTPase regulator activity
Canis lupus familiaris, Gene Ontology annotations

Binds to and modulates the activity of a GTPase.

Identifier: GO:0030695
Parent terms: is a nucleoside-triphosphatase regulator activity
Child terms with annotated genes: guanyl-nucleotide exchange factor activity (206); guanyl-nucleotide exchange factor adaptor activity (1); GDP-dissociation inhibitor activity (17); GTPase inhibitor activity (2); GTPase activator activity (220)
Aspect: molecular function
Further genes annotated only to more specific terms: 404
Evidence codes: IEA electronic annotation

Genes annotated directly: enables, IEA (15):
A0A8I3P647, ARHGDIG, CHN2, GOPC, GPSM1, GPSM2, GPSM3, KRIT1, PCP2, RALGDS, RAP1GAP, RCC1, RGS12, RGS14, SYDE1
